Organism: Homo sapiens
Source: Enrichr library Jensen COMPARTMENTS
Set type: proteins located in a subcellular compartment
Resource: http://compartments.jensenlab.org/

Genes (9):
CD79A, IL2, IL5, MST1R, MYL12A, MYL12B, RAB11A, TP63, TRIM33

Gene set: Rhoptry neck
